P granule organization
Xenopus laevis, Gene Ontology annotations

A process that is carried out at the cellular level which results in the assembly, arrangement of constituent parts, or disassembly of polar granules, cytoplasmic, non-membranous RNA/protein complex aggregates in the primordial germ cells of many higher eukaryotes.

Identifier: GO:0030719
Synonyms: polar granule organisation; polar granule organization and biogenesis
Parent terms: is a organelle organization; part of germ plasm assembly
Aspect: biological process
Evidence codes: ISS sequence or structural similarity

Genes annotated directly (2):
- tdrd5.L (tudor domain containing 5 L homeolog): acts upstream of or within, ISS
- pld6.S (phospholipase D family member 6 S homeolog): acts upstream of or within, ISS
